Organism: Homo sapiens
Source: miEAA, miRBase Family precursor

microRNAs (2):
hsa-mir-216a, hsa-mir-216b

microRNA set: mir-216
